# TG(15:0/18:3(6Z,9Z,12Z)/20:5(5Z,8Z,11Z,14Z,17Z))

Organism: Homo sapiens
Source: Harmonizome dataset HMDB Metabolites of Enzymes
Set type: metabolite
Association: protein-metabolite associations by manual literature curation
Measurement: association by literature curation

Genes (34):
PNLIPRP2, APOA1, DGAT1, CES1, APOB, PNPLA4, PNLIP, PNLIPRP1, APOA5, P4HB, SLC27A1, PLB1, CEL, MOGAT1, CETP, LIPA, LIPF, LIPG, MGLL, MTTP, APOE, MOGAT2, CPT1B, PNPLA3, LIPC,
MOGAT3, CD36, DGAT2, APOA4, CPT1A, LPL, APOC3, CPT2, LIPE

Link: http://www.hmdb.ca/metabolites/HMDB43449
